transcription factor TFIID complex
Schizosaccharomyces pombe, Gene Ontology annotations

A complex composed of TATA binding protein (TBP) and TBP associated factors (TAFs); the total mass is typically about 800 kDa. Most of the TAFs are conserved across species. In TATA-containing promoters for RNA polymerase II (Pol II), TFIID is believed to recognize at least two distinct elements, the TATA element and a downstream promoter element. TFIID is also involved in recognition of TATA-less Pol II promoters. Binding of TFIID to DNA is necessary but not sufficient for transcription initiation from most RNA polymerase II promoters.

Identifier: GO:0005669
Parent terms: is a RNA polymerase II transcription regulator complex; part of RNA polymerase II, holoenzyme
Aspect: cellular component
Evidence codes: EXP inferred from experiment; IBA biological aspect of ancestor; IDA direct assay; IEA electronic annotation; IPI physical interaction

Genes annotated directly (17):
- taf1 (histone acetyltransferase Taf1): part of, IDA PMID:11279037; IDA PMID:19913479; IEA; IBA
- taf10 (SAGA complex/transcription factor TFIID complex subunit Taf10): part of, IDA PMID:19913479; IBA
- taf11 (transcription factor TFIID complex subunit Taf11): part of, IDA PMID:19913479; IEA; IBA
- taf12 (SAGA complex/transcription factor TFIID complex subunit A Taf12): part of, IDA PMID:19913479; IPI with taf4 PMID:29079657; IEA; IBA
- taf13 (transcription factor TFIID complex subunit Taf13): part of, IDA PMID:19913479; IBA; IEA
- taf2 (TATA-binding protein-associated factor Taf2): part of, IDA PMID:19913479; IEA; IBA
- taf3 (transcription factor TFIID complex subunit Taf3): part of, IDA PMID:19913479
- taf4 (transcription factor TFIID complex subunit Taf4): part of, IDA PMID:19913479; EXP PMID:29079657; IEA
- taf5 (transcription initiation factor TFIID subunit 5): part of, IDA PMID:11279037; IDA PMID:11972332; IDA PMID:19913479; IBA; 1 more
- taf51 (transcription initiation factor TFIID subunit taf73): part of, IDA PMID:11279037; IDA PMID:19913479; IBA
- taf6 (TATA-binding protein-associated factor TAF6): part of, IDA PMID:11972332; IDA PMID:19913479; IEA; IBA
- taf7 (transcription factor TFIID complex subunit Taf7): part of, IDA PMID:11279037; IDA PMID:11972332; IDA PMID:19913479; IEA; 1 more
- taf8 (transcription factor TFIID complex subunit 8): part of, IDA PMID:19913479; IEA; IBA
- taf9 (SAGA complex/transcription factor TFIID complex subunit Taf9): part of, IDA PMID:19913479; IBA
- tbp1 (TATA-binding protein): part of, IDA PMID:11279037
- tfg3 (TFIID, TFIIF, Ino80, SWI/SNF, and NuA4 complex YEATS family subunit Tfg3): part of, IDA PMID:15616156; IBA
- toa1 (transcription factor TFIIA complex large subunit Toa1): part of, IBA
